# regulation of glycogen biosynthetic process (GO:0005979)

Organism: Mus musculus
Source: miEAA, GO Annotations indirect mature

microRNAs (35):
mmu-let-7b-5p, mmu-miR-101a-3p, mmu-miR-106a-5p, mmu-miR-106b-5p, mmu-miR-1199-5p, mmu-miR-124-3p, mmu-miR-125a-5p, mmu-miR-125b-5p, mmu-miR-149-5p, mmu-miR-150-5p, mmu-miR-155-5p, mmu-miR-15a-5p, mmu-miR-17-5p, mmu-miR-181a-5p, mmu-miR-182-5p, mmu-miR-188-5p, mmu-miR-199a-3p, mmu-miR-20a-5p, mmu-miR-20b-5p, mmu-miR-214-3p, mmu-miR-291b-3p, mmu-miR-29b-1-5p, mmu-miR-301b-3p, mmu-miR-3082-5p, mmu-miR-342-5p,
mmu-miR-362-5p, mmu-miR-370-3p, mmu-miR-574-5p, mmu-miR-664-3p, mmu-miR-666-3p, mmu-miR-669d-5p, mmu-miR-709, mmu-miR-874-3p, mmu-miR-93-5p, mmu-miR-99b-5p
